Organism: Homo sapiens
Source: Harmonizome dataset TISSUES Text-mining Tissue Protein Expression Evidence Scores
Set type: tissue
Association: protein-tissue associations from automated text-mining of biomedical literature
Measurement: association by text-mining

Genes (116):
- ZFYVE21 (zinc finger FYVE-type containing 21)
- IRGC (immunity related GTPase cinema)
- KCNC3 (potassium voltage-gated channel subfamily C member 3)
- DEFB1 (defensin beta 1)
- MED28 (mediator complex subunit 28)
- SS18L1 (SS18L1 subunit of BAF chromatin remodeling complex)
- CHMP2A (charged multivesicular body protein 2A)
- SNRNP27 (small nuclear ribonucleoprotein U4/U6.U5 subunit 27)
- NR2F6 (nuclear receptor subfamily 2 group F member 6)
- SIGLEC10 (sialic acid binding Ig like lectin 10)
- AXIN2 (axin 2)
- MYB (MYB proto-oncogene, transcription factor)
- LAX1 (lymphocyte transmembrane adaptor 1)
- GJD2 (gap junction protein delta 2)
- KRT77 (keratin 77)
- OSTF1 (osteoclast stimulating factor 1)
- ELP3 (elongator acetyltransferase complex subunit 3)
- NR1D1 (nuclear receptor subfamily 1 group D member 1)
- NEDD8 (NEDD8 ubiquitin like modifier)
- SOS2 (SOS Ras/Rho guanine nucleotide exchange factor 2)
- NAGK (N-acetylglucosamine kinase)
- SSPN (sarcospan)
- PEX6 (peroxisomal biogenesis factor 6)
- TOB1 (transducer of ERBB2, 1)
- CABP1 (calcium binding protein 1)
- MNX1 (motor neuron and pancreas homeobox 1)
- PAOX (polyamine oxidase)
- DAND5 (DAN domain BMP antagonist family member 5)
- SLC4A11 (solute carrier family 4 member 11)
- CUL2 (cullin 2)
- SPEN (spen family transcriptional repressor)
- RBM15 (RNA binding motif protein 15)
- SLC15A4 (solute carrier family 15 member 4)
- PTDSS1 (phosphatidylserine synthase 1)
- IREB2 (iron responsive element binding protein 2)
- APEX1 (apurinic/apyrimidinic endodeoxyribonuclease 1)
- GLI1 (GLI family zinc finger 1)
- TEF (TEF transcription factor, PAR bZIP family member)
- CKAP5 (cytoskeleton associated protein 5)
- COPS2 (COP9 signalosome subunit 2)
- SRM (spermidine synthase)
- JPT1 (Jupiter microtubule associated homolog 1)
- EMP2 (epithelial membrane protein 2)
- MDH1 (malate dehydrogenase 1)
- HIF3A (hypoxia inducible factor 3 subunit alpha)
- TMBIM6 (transmembrane BAX inhibitor motif containing 6)
- TSN (translin)
- PRTN3 (proteinase 3)
- PIGF (phosphatidylinositol glycan anchor biosynthesis class F)
- KLHL2 (kelch like family member 2)
- GLUL (glutamate-ammonia ligase)
- RAP1B (RAP1B, member of RAS oncogene family)
- GNS (glucosamine (N-acetyl)-6-sulfatase)
- HYLS1 (HYLS1 centriolar and ciliogenesis associated)
- HHAT (hedgehog acyltransferase)
- TUB (TUB bipartite transcription factor)
- FSCN1 (fascin actin-bundling protein 1)
- DCPS (decapping enzyme, scavenger)
- ELF3 (E74 like ETS transcription factor 3)
- DICER1 (dicer 1, ribonuclease III)
- GUSB (glucuronidase beta)
- CCNT1 (cyclin T1)
- SLC1A6 (solute carrier family 1 member 6)
- PRB3 (proline rich protein BstNI subfamily 3)
- GLUD1 (glutamate dehydrogenase 1)
- NPB (neuropeptide B)
- MATN3 (matrilin 3)
- GRIA3 (glutamate ionotropic receptor AMPA type subunit 3)
- HOXD13 (homeobox D13)
- RAP1A (RAP1A, member of RAS oncogene family)
- PLAUR (plasminogen activator, urokinase receptor)
- PDX1 (pancreatic and duodenal homeobox 1)
- ASPN (asporin)
- CD177 (CD177 molecule)
- PAPSS1 (3'-phosphoadenosine 5'-phosphosulfate synthase 1)
- CNR1 (cannabinoid receptor 1)
- PDE4D (phosphodiesterase 4D)
- ASNS (asparagine synthetase (glutamine-hydrolyzing))
- MDH2 (malate dehydrogenase 2)
- AGPS (alkylglycerone phosphate synthase)
- WEE1 (WEE1 G2 checkpoint kinase)
- SCP2 (sterol carrier protein 2)
- CHRM2 (cholinergic receptor muscarinic 2)
- PPBP (pro-platelet basic protein)
- SOS1 (SOS Ras/Rac guanine nucleotide exchange factor 1)
- PRODH (proline dehydrogenase 1)
- PANX1 (pannexin 1)
- KCNC1 (potassium voltage-gated channel subfamily C member 1)
- EEF1A1P6 (eukaryotic translation elongation factor 1 alpha 1 pseudogene 6)
- KLHL27 (kelch like family member 27)
- CNTN5 (contactin 5)
- GRIK1 (glutamate ionotropic receptor kainate type subunit 1)
- UBE2H (ubiquitin conjugating enzyme E2 H)
- PORCN (porcupine O-acyltransferase)
- PCK2 (phosphoenolpyruvate carboxykinase 2, mitochondrial)
- PCK1 (phosphoenolpyruvate carboxykinase 1)
- AMD1 (adenosylmethionine decarboxylase 1)
- SCN3A (sodium voltage-gated channel alpha subunit 3)
- EEF1A1 (eukaryotic translation elongation factor 1 alpha 1)
- GYPC (glycophorin C (Gerbich blood group))
- FABP3 (fatty acid binding protein 3)
- FBN1 (fibrillin 1)
- TGM2 (transglutaminase 2)
- GAPDH (glyceraldehyde-3-phosphate dehydrogenase)
- SPTA1 (spectrin alpha, erythrocytic 1)
- GSR (glutathione-disulfide reductase)
- SCN8A (sodium voltage-gated channel alpha subunit 8)
- MARCHF7 (membrane associated ring-CH-type finger 7)
- KCNMA1 (potassium calcium-activated channel subfamily M alpha 1)
- GABBR1 (gamma-aminobutyric acid type B receptor subunit 1)
- SDF4 (stromal cell derived factor 4)
- GSTM1 (glutathione S-transferase mu 1)
- NELFCD (negative elongation factor complex member C/D)
- PFKM (phosphofructokinase, muscle)
- LAP3 (leucine aminopeptidase 3)
- KDR (kinase insert domain receptor)

Gene set: spikelet
A small or secondary spike, specifically one of the small few-flowered bracted spikes that make up the compound inflorescence of a grass or sedge. (BRENDA Tissue and Enzyme Source Ontology, BTO_0002119)
